# aspartate family amino acid biosynthetic process (GO:0009067)

Organism: Danio rerio
Source: FishEnrichr library GO Biological Process 2018
Set type: genes annotated to a Gene Ontology biological process

Genes (10):
- asnsd1 (asparagine synthetase domain containing 1)
- plod1a (procollagen-lysine, 2-oxoglutarate 5-dioxygenase 1a)
- got1 (glutamic-oxaloacetic transaminase 1, soluble)
- mtrr (5-methyltetrahydrofolate-homocysteine methyltransferase reductase)
- got1l1 (glutamic-oxaloacetic transaminase 1 like 1)
- thnsl2 (threonine synthase-like 2)
- plod2 (procollagen-lysine, 2-oxoglutarate 5-dioxygenase 2)
- mthfr (methylenetetrahydrofolate reductase (NAD(P)H))
- asns (asparagine synthetase)
- plod3 (procollagen-lysine, 2-oxoglutarate 5-dioxygenase 3)
